# NCOA6 (nuclear receptor coactivator 6)

Organism: Homo sapiens
Source: RegNetwork

Targets (42):
- ATF2 (activating transcription factor 2)
- CEBPA (CCAAT enhancer binding protein alpha)
- CREBBP (CREB binding lysine acetyltransferase)
- CYP2C9 (cytochrome P450 family 2 subfamily C member 9)
- CYP3A4 (cytochrome P450 family 3 subfamily A member 4)
- E2F1 (E2F transcription factor 1)
- EP300 (EP300 lysine acetyltransferase)
- ESR1 (estrogen receptor 1)
- ESR2 (estrogen receptor 2)
- FOS (Fos proto-oncogene, AP-1 transcription factor subunit)
- GHR (growth hormone receptor)
- HNF4A (hepatocyte nuclear factor 4 alpha)
- HSF1 (heat shock transcription factor 1)
- MED23 (mediator complex subunit 23)
- NCOA6 (nuclear receptor coactivator 6)
- NCOR2 (nuclear receptor corepressor 2)
- NR1H2 (nuclear receptor subfamily 1 group H member 2)
- NR1H3 (nuclear receptor subfamily 1 group H member 3)
- NR3C1 (nuclear receptor subfamily 3 group C member 1)
- NUMA1 (nuclear mitotic apparatus protein 1)
- PARP1 (poly(ADP-ribose) polymerase 1)
- PPARG (peroxisome proliferator activated receptor gamma)
- PRKDC (protein kinase, DNA-activated, catalytic subunit)
- PRMT2 (protein arginine methyltransferase 2)
- RARA (retinoic acid receptor alpha)
- RB1 (RB transcriptional corepressor 1)
- RBM14 (RNA binding motif protein 14)
- RBM39 (RNA binding motif protein 39)
- RORB (RAR related orphan receptor B)
- RORC (RAR related orphan receptor C)
- RXRA (retinoid X receptor alpha)
- RXRG (retinoid X receptor gamma)
- SMAD2 (SMAD family member 2)
- SMAD3 (SMAD family member 3)
- TGS1 (trimethylguanosine synthase 1)
- THRA (thyroid hormone receptor alpha)
- THRB (thyroid hormone receptor beta)
- TOP1 (DNA topoisomerase I)
- VDR (vitamin D receptor)
- XRCC5 (X-ray repair cross complementing 5)
- XRCC6 (X-ray repair cross complementing 6)
- ZNF335 (zinc finger protein 335)
